Factor: KDM3A (lysine demethylase 3A)
Organism: Homo sapiens
Source: GTRD 20.06 (part 3 of 3)
Method: at least one ChIP-seq meta-cluster of the factor in the promoter, -1000 to +100 bp from the transcription start site

Bound genes, continued:
SYT7, ADH4, SGK3, AL354892.2, TMC7, CCPG1, SNX18, SETBP1, FAM86B3P, PNP, C6orf136, MED23, ENSG00000269388, ZNF324B, AP002761.4, STAU1, PLG, AC015871.4, PPP3CC, ERV3-1, TOMM34, TUBGCP3, DIABLO, ZNF83, PRKCH,
WDR59, FUBP3, VPS26A, MPHOSPH9, L3MBTL1, C19orf53, AC092119.3, GSTM3, GID8, NME1-NME2, SPIDR, TPI1, ZNF623, TMEM72, SNURF, ANO7, DNAJC4, MRPL18, UQCR11, ST7L, NDUFAF3, UBQLN1, DERL2, KIAA0930, ATP1A1-AS1,
AC015802.4, LYPLAL1, CDK13, LRRC61, CDYL-AS1, INTS1, KANK4, CDC50A, ENSG00000277427, ULK4, CSPP1, AP005329.3, ENSG00000233008, AC124861.1, IL11RA, CLDND1-AS1, ACAD8, CCDC77, SRXN1, ENSG00000259235, CLK3, TFR2, KYNU, ENSG00000250264, ERP44,
ENSG00000168852, AJAP1, NFATC4, NEDD4, EAF1, ADAM9, LARS2, ENSG00000248461, SH3RF1, PLEKHG2, ENSG00000258665, RAC3, TTC19, C3, AC091271.1, NME6, NETO2, ETV4, ENSG00000279799, ARCN1, DCP2, MAP4K1, LIPA, ZNF277, ENSG00000234678,
NINJ1, SKOR1-AS1, AC091045.1, ANKRD18B, CRLS1, PARP3, MAD2L2, TANC1, ARFGEF1, PARPBP, ENSG00000260927, ASS1, SOD2, GPN3, MAP3K3, BAHCC1, ANKRD17-DT, CHRAC1, ISG20L2, METTL6, PPP1R3C, ZFR, RPS3, TIGD1, CCDC69,
LOC124902108, ROCK2, RAB1B, COL1A1, LASP1, WNT2B, NOLC1, SLC9A1, LFNG, PACSIN3, TMEM123, MYH9-DT, OXA1L-DT, TLN1, ENSG00000237301, OBSCN-AS1, COL27A1, PPIL2, CAMK2B, COMMD5, TINF2, VPS41, PNPLA2, PAQR7, SEZ6L,
LAMP1, SLC30A5, ENSG00000228801, AC007637.1, C5orf63, RPL22L1, ENSG00000271250, ENSG00000253603, MAT2A, ENSG00000254929, GPLD1, TASP1, SOCS6, ENSG00000238344, ZNF879, ABCD4, PCK2, DPAGT1, TIGD4, GUSBP1, SPECC1, SCG3, TDG, KIF12, ATP10D,
EXOSC9, VSNL1, TMEM259, CIMAP1B, UNK, DCAF11, MRPL34, USF2, DAGLA, HIPK1, ENSG00000253669, TPST1, LINC02236, CEP104, BBOF1, ZNF396, ENSG00000265008, KIF3B, ZNF570, ENSG00000271099, MRPS34, UHRF1, AC111149.2, IQCE, IL32,
G6PC1, MRPL53, CEP162, RPS10, SH3RF2, TENT4A, LINC02965, RARA, SYNJ1, LTO1, GTF2A2, AC114956.1, MPDU1-AS1, MAPK8IP2, CFAP65, CSTF3-DT, LINC02980, SNX9, ZNF30, PNN, SMC3, ASCC3, WDR76, AC245014.1, DNAJC19,
SNORD32A, ZNF57, ENSG00000245468, H2BC8, KIRREL2, MT1F, UBE2V1P4, SCN9A, BCAR1, ENSG00000255517, NUP153, TMEM220, SEMA3G, SLC35C1, WDR11, AC015912.3, AL356488.2, CEP57, ZNF432, ARL15, RNU7-1, ALKBH7, C18orf32, RILPL1, PSPH,
NMNAT1, ENSG00000237193, DBF4, NRSN2-AS1, CACNA2D4, FIBP, NOP2, DDX19B, NAA20, ARFGEF1-DT, LOC101929566, TTC39C, RNU5F-1, RPL21P43, NECAP2, AC068831.6, CTDSP2, UBL5, ENSG00000257327, MRPL30, SLC25A22, AC064801.1, ENSG00000260338, HES4, CNTNAP5,
ENSG00000270876, UFM1, GLUD1, H2BC15, WTAP, ZBED8L, ACER2, POFUT1, ZNF572, ATP6V1C1, ENSG00000227790, MBD1, AC091133.3, MRPL3, SMYD4, ALYREF, ENSG00000246334, COPZ1, HINT1, AL596094.1, ZCCHC14, RNU6-1276P, TTLL1, IQGAP2, GOLGA8A,
CHD2, NIPSNAP2, TCFL5, MIPEPP3, TP53I13, LOC100507250, SLC2A4, AP000936.1, LETMD1, BHLHE40, AC100778.3, CHKB-DT, SETD5, SLC29A3, VTRNA1-2, SLC38A12, SHC2, AGO2, TEX38, USP54, POP4, COMTD1, ENSG00000267676, ARL4D, MIR4754,
TAF2, NUTF2, ELOVL6, TMEM134, FAM107B, ENSG00000260774, NOAZFP, GPATCH11, FTSJ3, NTMT1, WDR77, PANK1, UBE2N, PLEKHB2, TRMU, UQCC5, TM9SF4, CLINT1, FAR2P3, TMEM140, ZNF569, UBE2Q1, PCED1A, CUL4A, ABTB2,
AC055717.2, STARD13, ZNF644, TRMT11, ELL2, AKAP9, BLOC1S1, IQCH, MYO19, NCOA4, BEAN1, VPS29, B4GALT2, TM6SF2, ENSG00000262420, GABARAPL2, ENSG00000256861, HNRNPC, LOC124906194, EVL, ZNF610, ALG3, STXBP5-AS1, BTK, RAD9A,
SCTR-AS1, CDKN2D, NOP16, COX16, TGS1, MRPL28, CRY2, RNU5D-1, UBE2L5, RRP7A, FAU, ANAPC2, AC084018.1, TM7SF2, AC022007.1, TMEM80, NFKBIZ, GAS5, LSM10, TMA16, ZKSCAN2, ENSG00000260519, CNOT2, DCUN1D4, ENSG00000170919,
BTBD10, HM13, NT5DC2, FGL1, CEP350, CIRBP, AXL, CFAP69, BNIP3, PCTP, MYORG, AIG1, SLC37A3, MSL1, MIR3185, SMIM26, MIXL1, GTF2IP4, AC068790.6, SERPINA11, AL732314.6, BANF1, NR2E1, TSG101, MANBAL,
LINC01775, DNAJC18, PAFAH2, GUCD1, PLAG1, API5, SAR1A, SZRD1, CTPS1, ENSG00000259827, MINPP1, C10orf88, OSTF1, RPL13, NT5C3A, FAM162A, NEURL3, SDF2, RPS7, MRPL21, CYP27A1, SLCO4C1, ITGB1, GABPA, DTNB,
CACNA1H, ZCCHC10, DCXR, ACACA, ENSG00000272146, NR1H3, SPATS2, PDIA2, HCG15, GRM2, STXBP4, SCCPDH, RC3H1-DT, CCDC88C-DT, SPATA4, PRMT7, TP53I11, ENSG00000185168, PRKCE, ENSG00000256591, NR0B2, NOXA1, NRXN2, MYBPC1, APPL2,
SOD1, NAGPA, SPPL2A, ENSG00000167774, SAXO5, ENSG00000245958, ST6GALNAC6, RBM15B, LINC02733, COCH, SDCBP2, TSNAXIP1, SLC30A3, PRR14L, FTL, EXT1, NECTIN3, ISM1, TULP3, ENSG00000237126, ZNF23, AC118553.1, AC078850.2, ACVR2B-AS1, SNX13,
SLC29A1, HSD17B2, RERG, COX20, AOC2, ENSG00000256594, AC073508.3, CEP120, ENSG00000258527, FLT3LG, DHDDS, ASAP2, STIM2-AS1, SUCO, YPEL5, IMMP2L, UBE3D, ZNF321P, TSACC, C2CD2, USP31, RNVU1-2, SPOCK2, ADRM1, IL17RD,
YIPF6, DIS3L2, TBC1D22B, NEPRO-AS1, CFAP65-AS1, ATAT1, LRIG2, NOP56, PIGB, TRIM56, C17orf75, THAP7-AS1, AASDH, LOC124903031, ENSG00000237980, ALAD, ANP32A, PSMD14-DT, KANK1, ENSG00000230310, HERPUD1, DNAH14, CTNNBL1, ABCC2, EMG1,
ENSG00000273049, PSMG3, TAB1, AC124067.4, ENSG00000258017, CD83, DCTN5, SENP8, WEE2-AS1, FLII, SREBF1, PGF, SNORA73B, FAM157A, UBQLN2, RNF166, AL035427.1, FAAH2, KRTAP5-5, BORCS5, TATDN2, WRNIP1, ASPHD1, MADCAM1, ZNF16,
NEMP2-DT, ENSG00000230438, CYTH1, RNF207, HEG1, AC079447.1, ROGDI, ENO2, POLDIP2, TMC8, SELENOS, CNN3, Z82214.1, SH2B1, RBBP9, ZPR1, RAB3IP, SECTM1, AL139420.2, DHRS13, SLF1, KCNQ1OT1, DNAJC3, KMT2C, PDIA6,
CENPM, AC008440.3, SP2, RNPEPL1, SEC23A-AS1, EFCAB13, HLA-DMA, CIPC, RNASEH2B, DHRS12, SLC35F5, ENSG00000228933, PTPRN, TMCO4, EXO5, HNRNPAB, EDRF1-DT, PRR13, ENSG00000224897, ATP8B1-AS1, TSKU, FBXO6, MAGOH, SORL1, SMG1P3,
ZMYM2, LINC03100, LLGL1, CRYBG3, GPR39, SLC35B4, KRT8, TXNDC15, ENSG00000259171, NOL9, NLGN2, TEX9, A2M, VCF1, LOC124906712, HSPB6, RPS21, THUMPD2, STIM2, DPH5, HNRNPUL2, AC005972.1, AC017083.1, UBE2H, MIR3178,
POLM, PPP2R3B, SPNS1, B4GALT4, EIF4EBP2, ENSG00000280734, SNAPC2, KCNK12, DAGLB, YEATS4, ENSG00000279691, TIMM29, ENSG00000237854, ZMYND15, RN7SL688P, TOP1MT, DRG1, LY6G5C, NARF-AS2, B3GALT6, H2AC17, ZNF77, METTL2A, FILIP1L, SEC14L5,
TRIM24, ZNF652-AS1, PLEKHM3, SLC9A8, AATBC, SGMS2, POLD4, PCNX3, RPL18A, GCC1, LAMB2, SAXO1, MEX3A, ANKZF1, SHFL, AC242426.3, ENSG00000282836, GNAQ, FASTKD5, PEDS1, HNRNPH1, PGM2, RPS27, PSMD14, ENSG00000267314,
PSMF1, LINC02762, ENSG00000256377, TXNDC9, ENSG00000141979, RBP4, ATP5MJ, VPS37D, SLC43A1, AL031665.2, RN7SK, CD19, CMTM3, COMMD4, RNF183, GIN1, NR4A1, PRNP, ABHD17B, GLCE, SYS1-DBNDD2, ACIN1, LINC00574, NAA25, LINC01770,
AC068473.5, PRKCI, JUNB, ENSG00000257155, DCHS2, PHYHD1, WAC, AL117335.1, MCM8-AS1, AC133552.5, CTDNEP1, USP4, GTF2E2, DPY19L1, ENSG00000248235, ACSM2B, MMP11, CFAP90, WDR90, AC022144.1, CDC42EP2, CASP3, CDV3, ENSG00000159216, SORD2P,
FRMD6, EIF2B1, PIGC, CCT4, TNK1, EPM2A, USP19, TAFA2, AL583722.2, ACSL6, CLIC1, VPS11, ADAMTS15, NEU4, C1QBP, STXBP5L, ASXL3, PGBD5, PODXL2, CYP2U1, ZNF571, SLC37A4, ATR, PPP1R7, ENSG00000271991,
PEBP1, SAMD3, FKTN-AS1, RAB17, MRPL39, ENSG00000233797, NRN1L, TEPSIN, ENSG00000227589, SINHCAF, ESRP2, DUSP13B, KBTBD6-DT, OAS3, CPNE8, BARHL1, TSC1, ZNF519, RTKN2, SBNO1-AS1, DPY19L3-DT, GATAD1, FAUP4, ENSG00000236519, ZNF529-AS1,
RNF149, MAPKAP1, TRMT13, VIL1, AP003068.1, MICOS10-DT, GGCTP1, COMMD9, HAUS4, TGDS, CLN5, LOC101926907, PCDHB13, CFAP52, SH3D19, SPC24, SLC35A3, CBLL1, BCDIN3D, LINC00216, ENSG00000273734, ZNF143, PTPN4, CCDC138, GFI1,
ANKRD36C, AKAP17A, AC127024.3, ENSG00000223635, ZBTB44-DT, CLU, AC040914.1, ZNF391, CHURC1, DAD1, HEMK1, MAG, CBX2, MAP3K15, EPC1, LINC01399, UNC13B, HNF1A, SRFBP1, PTHLH, ZNF592, SMAGP, PTPMT1, LINC00870, AC013546.1,
TYRO3, FOXA2, MICOS13, STX3, SNRNP27, TWF2-DT, C17orf100, RELB, SLC38A2, PDXDC2P-NPIPB14P, SNRPD3, PRR5-ARHGAP8, IL1RN, ENSG00000225650, TSC22D4, INO80B-WBP1, SLC22A5, VPS53, IL17RC, UBTF, NLN, GNG4, ENSG00000252192, ELAC1, GCLM,
SNORD60, STK26, NR2F1, ENSG00000265758, ZNF830, ENSG00000258633, NCBP2, FAM184A, PSMD12, ATG7, ENSG00000264404, CYP4F12, UBAC2-AS1, COQ8B, RAB5IF, ENSG00000277502, NR6A1, METTL5, POLD2, DGCR8, FOSL2, ENSG00000273084, FSIP1, SIL1, MIR3131,
CCDC38, CCDC175, ZNF268, UGP2, MAPK14, NANOS1, FAM168B, PAF1, TMEM79, TSLIG3B, ZNF554, AFDN, CDK4, CACNA1D, ERICH6-AS1, SCG5, CCSAP, LRRC41, SPINK9, ACTR6, FOCAD-AS1, TTC3, TBCD, OVCA2, ENSG00000271741,
SEMA6A, AC009812.1, CCDC126, MSANTD2, REEP4, NCOA2, KNSTRN, INKA1, FASTKD4, FBXL16, LACTB2-AS1, C5orf47, FTSJ1, STMN3, MFN1, FMNL3, CDC40, TRNAU1AP, AC211476.2, AC132872.3, DYNLT1, PAQR9, ACTR3, RPS3A, SENP1,
RNU1-6P, ENSG00000214369, UBXN1, TTC32, SLC16A6, DUSP9, ANKRD11, SUPT6H, ECI2, AL358933.1, MARCHF5, ANAPC5, ENSG00000231856, MSH3, PPP6R3, TRIT1, ENSG00000251131, CKAP2-DT, LITATS1, SIRT1, CTDP1, POU2F2, AC114401.1, ENSG00000269476, TATDN1,
POMT1, DNMT3B, NF2, ZNF101, MIR759, LOC102723305, NQO2, FBXO10, MIR4522, HIPK1-AS1, MT-TP, ENSG00000251396, CDK5RAP2, NCAPG, ENSG00000225880, S100PBP, LINC01275, ZNF385A, FEM1A, UBE2F, CHMP4B, ENSG00000282804, AADAT, SARNP, TMEM266,
WASH2P, ANAPC16, ERI1, LSM4, ETFBKMT, RNF144B, RUFY1, ZFP37, POGK, KMT2D, ANKS3, TPRKB, AL034428.1, ATF3, TJAP1, FNDC3B, CCDC142, TIMP1, KIAA1191, ZNF770, AC012485.1, PPIP5K2, WHAMM, CBX4, NFE2L2,
CDYL, AC021188.1, MAL2, ZNF491, MIR7-3HG, RAMAC, ARID5B, RRP15, ENSG00000264187, RPL12, CYB5D2, NDE1, SMPD3, AC142472.1, ENSG00000283196, TRIM67, B4GAT1-DT, RNF25, SNX10, RNFT2, SMAD7, PTPRS, RMND5A, PCLAF, TIGD5,
MTOR, ZNF606-AS1, SRSF5, HIRA, NEDD4L, PLAA, SAR1B, EPHA1, TANGO2, CXXC5-AS1, SMO, RPL26L1, ENSG00000280233, KLHL7, PLA2G6, KAT14, SSU72, VPS25, SIRT6, CTNNA1-AS1, LRRD1, SLC12A2, PNMT, SOS1, ZDHHC18,
AP001269.4, ZNF543, MRRF, DUSP11, MIR7155, AP5Z1, ENSG00000246560, ABHD14A-ACY1, UCP2, GLYR1, DTWD1, LINC02323, LSM11, SNX14, EML2, VPS54, PLXDC1, BUD13-DT, WDR93, N4BP2L1, BBOX1, CNTNAP2, MTA3, SRRM3, JAG1,
SEPTIN8, PCGF1, ARF1, CRYZL1, FAT1, FLOT2, MED25, NSD2, SEC22B, LRRC45, PRR7, RAB1A, LZTS3, SULT2A1, DNAJC28, SSU72-AS1, WASHC2FP, TMEM30A-DT, ENSG00000231294, MLLT10, TMEM268, KIZ, SYAP1, HOXA4, IL5,
DLG1-AS1, ENSG00000283208, MEA1, CP, ITSN1, TRAPPC13, RAET1K, AKAP7, LINC01431, DHFR, AL365295.1, INTS12, RRBP1, LOC124904613, GPR137, LATS1, NICN1, TMOD3, LRRC46, TMCC2, MGAT2, FGF18, METAP1D, RANBP2, GCDH,
RN7SL160P, TMSB4XP4, PARP2, PEX11A, ENSG00000271938, RAB13, GTF2IP12, NUBPL, DAPK2, HAP1, SMARCE1, EIF2B2, TMEM37, AC005523.1, LIFR, CDH24, TTLL4, PRDX3, DPH3, VMA12, TBC1D12, AC135050.5, TIPIN, SLC12A2-DT, SLC16A13,
POLN, PFKL, STAG1-DT, MRPL46, MIAT, NIBAN3, DDX19A-DT, EIF2B4, JRK, AC104187.1, ATXN2L, BUD13, RFC5, RNF6, ZNF609, YWHAQ, DAB1, TLL2, ABHD5, C9orf85, ZNF549, TECPR2, UPK2, PANX1, FASN,
MAP3K5, SCLY, CHSY1, RPS15, CRIM1, AC074286.1, LZTS2, ENSG00000267986, PPRC1, ENSG00000214347, MLYCD, MYL5, ENSG00000275395, ENSG00000223503, EFCAB7, PTPN9, GSE1, SERGEF, NAA35, MYD88, ASH1L-AS1, HACE1, CETN3-AS1, ENSG00000224321, ENDOG,
NDC80, KIAA0232, INCA1, DALRD3, ENSG00000105889, DISC1, ENSG00000259943, CIT, MAST1, ENSG00000234350, IPO8, CCNH, SMARCAD1-DT, C8B, MT2A, TTC21B, TUBA3FP, NPDC1, AC134349.1, DUSP1, USHBP1, ECI1, CEBPA-DT, ENSG00000232202, MIR4795,
CORO7-PAM16, ZFP36, LDHA, ERCC4, ARID1A, ZNF451, EPB41L4B, DCLRE1A, TMEM182, ITGAE, ICAM3, NPRL2, SS18L2, UTS2B, FARP2, STX16-NPEPL1, HCCS, ILKAP, ZBED5, TMC4, SH2D5, CCDC117, ENSG00000236816, NKAPD1, ARHGAP11B-DT,
SLC35B1, UQCRQ, INF2, MRPL36, ILRUN-AS1, ENSG00000151327, HISLA, CCNB1, CFAP97, MIDEAS, EVA1A, MRPL38, STX1A, AC008750.5, ANKRD44, STAT1, HLTF, DNAJB11, ACTL6A, UBXN6, PDIA5, KCNC1, NUP42, MTERF1, TGIF1,
H2BC4, GLO1, ENSG00000235308, TAF5, NAGPA-AS1, NIPAL2, MOK, RNU5E-6P, GNAS, PINX1, SDK2, AL132711.1, RNA5S11, TNFRSF12A, PLSCR4, SYCE1L, MTG1, IRF9, GPR37L1, SNHG11, DSE, AL357314.1, ENSG00000279069, CENPS-CORT, PKMYT1,
GANAB, ALOXE3, PRPF3, RPS6KC1, CBL, SLC6A12, SLMAP, SERF2, CUL3, VWA8-AS1, EPHB3, SUSD6, PNN-AS1, RSL1D1, BBS1, DNAAF11, SLC30A6-DT, ENSG00000253395, ZNF26, CYP2W1, KCNB1, AL359397.1, AP4S1, U2AF2, DIXDC1,
SCPEP1, CBLN3, RASA2, LYPLA1, PAXBP1-AS1, SULT1C2, AC026803.2, FABP5P3, NEDD1, ENSG00000270419, C11orf65, ENSG00000231840, BPTF, LLPH-DT, GSK3B, GAN, AKT1, TM9SF2, EEF1A1P45, TCP1, CREG2, AC026202.2, HSP90AB1, ABCA5, H4C2,
SLC44A3, ZNF250, MTA2, MPHOSPH10, MRPS27, ENSG00000272916, NUFIP2, Z93930.3, NCBP2L, DYRK3, HINT2, RPL36, IRF2BP2, DEPDC1, SNHG31, PI4KAP1, TSSK6, ENSG00000184414, AGFG2, KLHL12, CDC25A, MKLN1, EIF4G3, ARPC1A, FBXW5,
CAT, AKAP3, CEPT1, RAB31, CEP20, LINC01409, AC067930.1, LINC01820, PMS2CL, TDP2, MIR7973-1, NUDT17, ENSG00000266575, SCN4B, LMBRD2, SDCBP, RNF185, PDCD11, TMEM127, APOA2, PLEKHA8P1, C1orf220, PRSS56, KPNA4, SEC11C,
FOXA3, SPRED1, TOMM40, APOLD1, POMP, CLN6, ENSG00000254692, GRIN2A, ENSG00000172014, CLDN14, AC024267.6, KANK2, STK36, CFAP96, SPTBN4, SFRP4, RRP8, ENSG00000237879, ABCC12, DCUN1D2, DR1, SQSTM1, FSIP2, ENSG00000197536, ROM1,
ENSG00000273189, PLLP, LUZP1, MRPL45, PROSER2-AS1, MCM3AP, ENSG00000197943, ENSG00000279048, SP3, RBM18, ENSG00000255104, ENSG00000255790, ENSG00000273066, PCDHB9, ARK2N, ANKAR, GYS1, RTN4, AC244453.2, CHKB, MAFF, ASTN2, AC133919.1, PPP3CB-AS1, MYCL,
FGF9, RNU12, SYNCRIP, AKAIN1, CNOT7, IMPA2, RPS8, PATZ1, ENSG00000253882, HNRNPD, EFNB1, NRSN2, ALKBH2, AC116025.2, GMFB, GOSR1, RARS1, LOC101929609, SLC36A1, MTERF4, CSHL1, SNAPC3, ADAMTS7P4, TRMT5, RSPH1-DT,
TNFRSF21, STX18-AS1, TMEM147-AS1, AURKAIP1, FAM133A, TFG, TRPC1, SLC25A13, ARHGAP24, PIGO, USP36, PIK3R4, IFT74-AS1, GPATCH8, CCDC7, RPS19BP1, NECAP1, ENSG00000262099, BDH1, NDUFS4, PMF1, PSME4, CXCL17, DCXR-DT, RBM12,
AC007250.1, PKD1L2, LOC389199, LIMS1, LMNTD2, UBAP2L, ARHGAP11A, SMPDL3A, PPP6C, MRPL44, TBX2, ENSG00000240050, ZNF419, AC114488.3, ENSG00000254732, PITX1-AS1, ZSCAN22, B3GALT9, CPLANE2, ENTPD1-AS1, ENSG00000249740, CDC23, PCCB, RNFT1-DT, OPRM1,
HAPSTR1, MIR3181, BACC1, CD70, ZNF516-DT, TLK1, RPRM, EXOC3L4, PHF1, ENSG00000259699, KAT8, C1orf105, ENSG00000255872, DNMT3A, ATG16L1, ATP5MF, ENSG00000229931, ERCC6L2-AS1, SOCS3-DT, SYVN1, TMEM177, TUBA1B, POLR3A, CHGB, AC012615.1,
RPF2, ARRDC2, OTUD4, NMB, NIPA1, ENSG00000258082, ARFIP1, SSR4P1, FRG1, RPS6KB2, GMCL1, DSP-AS1, KLHL26, TIMM50, CAMLG, ENSG00000197099, RUFY2, ENSG00000266473, ENSG00000215158, TFEB, PNPLA6, PEDS1-UBE2V1, LINC02593, ZNF767P, PRO1804,
KLHL24, GET1, YBEY, VPS13D, ANAPC11, PDE3B, EGR1, EIF3B, ENSG00000279708, MTIF2, ENSG00000255054, EPB41, FAM3B, ENSG00000261348, INAFM1, ANG, THOP1, BIRC6, KPNB1, TRMT112, ENSG00000260735, SNAPIN, FBXO21, IMPDH2, MRPS16,
COLCA1, TRIB3, RAD1, NT5C, ZNF236-DT, ENSG00000259641, SHANK2, RAB2A, MAPT, ENSG00000277602, AC073957.1, CAMSAP1, IFT56, LOC105377261, PPP1CC, PRTG, GTF2E1, ZNF329, LGR6, AL442128.2, GPD1L, ASTE1, ZNF503, CADPS, Z82244.2,
FLJ38576, TESK1, ENSG00000154874, MGST2, LOC102724594, AC245052.1, PRKAB2, CISD1, MRPS10, VPS13B, ZNF564, IQCB1, H1-9P, ARID2, AHI1-DT, POLR1H, MICOS10, TPH2, KCTD21-AS1, ACTL6B, ZNF629, LINC02093, TSR2, CACTIN, GSTZ1,
ZNF516, MAP2K7, THAP3, TEX10, SARDH, ENSG00000230647, PLCG1, BMAL2, PELP1-DT, CCDC88A, TGILR, IGSF23, PIH1D2, SAPCD2, EXOC3L1, RNASEH2C, CARMIL2, BRI3BP, ENSG00000268643, RAB20, FKBPL, HES6, TIGD3, AC068389.2, VPS72,
ZNF580, FAABTP, ADSL, LOC124900372, DHTKD1, TUFM, TIMP2, ARPC4, DENR, RNVU1-15, PHB1, CEP55, AKR1A1, POLR2D, FRG1-DT, LIN54, SOAT2, JADE1, SLC19A1, ZNHIT3, PNPO, WDR37, AC020910.5, ENSG00000223653, SPRY2,
RAB4B, LOC105370777, TSFM, MYO3B-AS1, HERPUD2-AS1, MUC12-AS1, LOC127814295, SUGCT, LTBP3, ESAM, NLRX1, RPL23AP82, RECK, APBA1, DDC, CAPZA1, LOC107986277, KLHL20, SSRP1, NR2F2, PKN2, C6orf52, RAG1, RNA5SP283, FPGT,
STRIP2, IL1R2, FBXL19, RAD18, NPM2, CCDC186, KDM1A, CNBD2, SEZ6, SYF2, S100A13, SULT1A1, YBX1, SPATA13, SHH, SURF1, ENSG00000267422, ESPN, EIF3M, DNPEP-AS1, YWHAEP7, TXNDC5, ZBTB40, ENSG00000205716, LOC100130612,
SPHK1, CLTC, CKLF, PPAN-P2RY11, PNRC2, DTX2, OARD1, ERCC6L2, TIGD6, FUOM, ZFYVE9, HSD17B7P2, AC111182.1, ARID3A, MSTO1, TBC1D4, LINC01586, FRMD4B, SMCO4, AL021878.2, UBALD2, LINC02798, STKLD1, ARHGEF1, ZDHHC11,
KCTD6, AL138831.2, ENSG00000213888, ATP8A1, SUDS3, ENSG00000064489, ENSG00000230201, PLCB3, ITPKC, ENSG00000223398, CENPQ, RAB27A, ENSG00000258101, SLC10A7, IFT22, MCPH1, FARSB, EFNA3, ALAS1, BCKDK, TMEM98, ENSG00000274547, MIR1302-3, PPM1D, PYY,
BORCS7, DDX11L5, HPN, RCBTB1, KCTD3, SNX5, THOC3, ATOSB, ANO10, ENSG00000282527, EIF2B3, TBCC, MIB2, PHF10, AC084809.1, MOV10L1, UBR4, SP6, ENSG00000182621, PRPF40A, UBE2D3, PPP4R3B, CPD, VWC2L, AC087623.2,
LPCAT1, ENSG00000261431, PIGU, RPS16, GRK3-AS1, SNORD33, CFAP58, OPLAH, CEMP1, AHSG, DDX46, CEBPA, PPP1R35, ZMYND8, EHMT2, NDUFC2-KCTD14, OGT, MEX3C, EPOR, LOC124904686, ENSG00000169093, LRR1, CARS1, TFPT, BCL2L13,
ZNF236, AUTS2, EXOSC8, GAS2, AC074212.1, SERPINA10, ADD3, SETD9, MIPOL1, SERPINI1, SLC8B1, ENSG00000280331, RNPS1, LINC03050, ARPP19, TFIP11-DT, SCNN1G, ENSG00000269038, RAB37, RASSF1, CYP1A1, NR1D2, RNF208, HNF4G, PDE4D,
APPBP2, MRM2, ABHD16A, ENSG00000233396, CBX7, AC010997.5, CLPP, WFDC3, HSPH1, GPATCH3, MTRFR, DHX8, POFUT2, INTS6-AS1, COL18A1-AS2, ENSG00000261094, PTMA, STK25, LDAH, TRIM47, CCDC57, NSL1, SLIRP, ZC3H12A, SLC35B3,
OSBP2, LAMC3, RAB17-DT, TRMT6, IRF1, FANCE, PUM2, SIK2, RAB11A, LINC02331, AC139530.1, CFAP298, CDCA4, ZNF843, SNORD45C, CIAPIN1, ENSG00000260148, MAP1S, ATRN, NUDT1, UBL7, SMG7, AC027801.1, CCNP, AC126773.6,
ZNF780B, LINC00229, SMG1P5, SLC22A23, ENSG00000238287, RPL11, ZNF526, AUP1, ENSG00000277511, SP7, CREB3, ENSG00000279650, AL009181.1, MED20, ZNF136, SOX13, AHCYL2, RIOK2, CCDC106, SPTLC2, MED15, AC092944.1, HKDC1, PRAG1, EIPR1,
RAB7A, ENSG00000228293, ENSG00000205534, TEFM, IMMT, ARHGAP40, RNU7-27P, UQCRH, ANKRD24, KIAA1143, ESAM-AS1, SEPTIN5, SELENOP, CHD6, FOXN3-AS1, CCP110, ZNF282, ENSG00000261071, NSMCE4A, MIR153-1, DNER, AC093904.1, EMC4, PUM3, SLC35E2B,
ENSG00000264300, PKM, ZNF260, GET4, YAE1-DT, PLEKHF1, ZNF875, LGMN, GALK2, ENSG00000271443, FBXO28, GLTC1, ENSG00000233627, SYNE4, RNF103, MED15P9, POGZ, PPP3R1, ZBED6, HNRNPA2B1, EGFL7, CRCP, NXF1, MIR4525, RCC2-AS1,
ELF3, PDE11A, ENSG00000272679, RGS14, ENSG00000120709, ANKEF1, NKIRAS2, NUP43, AL139230.1, PRPSAP1, UQCRC1, ATF4, XTBD1, LGALSL, MTBP, PNMA1, NUDC, ELOVL1, MRM3, RBM28, NDUFAF1, ARL6IP4, CPSF1, RNF2, RAB4A,
SLC49A3, ZC2HC1A, ENSG00000232065, TMEM243, CFAP46, ZBTB37, DDX11-AS1, GPHRA, NUMA1, LOC105370947, TAS1R1, CATSPER2P1, HIBCH, COXFA4L3, ZNF207, DYNC1LI2-DT, ATP6V0B, OTULIN, AL590787.1, SPRYD7, PPP2R5B, SIRAL2, SPATA2L, ZNF350, MAST4,
COX10, SMAD4, FAM43A, AC073283.1, ZNF148, POLR1A, AP3M1, EIF3G, KCNH6, DMAP1, DIP2B, ENSG00000263963, AC005586.2, KAT2B, NECAB2, RPL7L1, ENSG00000233975, RPAP2, UNC50, SMARCD2, AC012358.3, SAP30, DBT, TEDC1, ERBB2,
ALDH5A1, EFL1, PARP9, LONRF3, MDH1, AEBP2, PLPPR1, CUL1, ZFYVE28, CDADC1, AC108752.1, LOC105377329, KHDRBS1, ENSG00000261002, HAL, LINC01833, PHF23, ZFP82, ENSG00000203321, RRM1, MRPL12, ST6GALNAC2, TNPO2, IGDCC4, VEGFA,
STAP2, SNORD58B, TMEM50B, KIF22, GPSM2, ENSG00000279641, ASL, NOCT, OXR1, RDH10, CREBL2, TRAPPC9, AC110769.2, UBAP1, ZNF605, RGCC, DICER1-AS1, MRPL9, ENSG00000248503, ENPP1, MIR3180-4, MAFA, DENND5A, ZNF280D, NPHP1,
C2CD5, ALDOA, ARL4A, ESPL1, ENSG00000213204, ZNF614, ZNF182, ELP2, AC068580.1, DHX33, ZNF8, ENSG00000252139, MBD6, AC026691.1, BET1, SYT17, NAA50, BSCL2, KHDRBS3, ATP23, TSPAN12, KLC4, MCC, LPGAT1-AS1, TMEM131,
STUM, ENTPD6, JAGN1, AC010761.5, E2F4, EMID1, PEF1, UBR7, RPP21, VTN, ZNF266, HNRNPL, TRIM15, TACR1-AS1, JPX, TMX3, ATP5F1E, C4orf33, ZBTB35, RPL36AL, ANKS4B, LOC101929408, DDX19A, MIR191, CLDN1,
GPI, NR1H2, ICE1, BPNT2, IKBKB, ENSG00000253582, ZNF621, ZNF596, ZNF174, SLC35F3, PDE4A, TRIP10, ENSG00000242136, SIN3A, PON3, OGFOD2, PFKM, RPS27P28, CAB39, H3-3B, BFSP1, VIRMA, HNF1A-AS1, OLFML3, TMEM184A,
CYB5R3, ENSG00000267280, SUPT3H, CRYZL2P, SERP1, TBC1D16, ATP6V0E2, ENSG00000259522, XKR9, PITPNM1, ZNF655, ELOA, NCOA1, AC068205.2, SAAL1, MECR, NAGS, AL137802.2, ZNRF1, PMPCB, LINC02363, MTRF1, ABCA1, VRK1, TMEM101,
SHQ1, IL1R1, H3C10, RAB11FIP5, SMC4, PSORS1C1, RNF38, EPHB4, AL355303.1, SEC61G, EIF2D, NR2F1-AS1, CDC42BPB, HSP90AA1, NHLRC1, MCTP2, NCAPG2, MIR6853, FGFR4, OVGP1, WDR81, RNF146, TNFAIP1, EIF4G1, LRCH3,
RMND1, VWA1, ORC4, PCDHGB4, MYG1, YKT6, SERPINB9, C2, HAUS5, RAB23, C11orf98, MCTS2, SHLD3, RNU6-999P, TMEM256, ACAT1, XPC, POFUT3, ABHD6, PIM1, SC5D, ENSG00000223349, FOS, SLC25A25, AP001432.1,
ENSG00000258924, PTPRA, POC5, ATG9A, IL4R, PALB2, LOC105371789, SEC24A, TAF12, MRO, ASB1, TAP2, MYO15B, MATN4, METAP2, MBD4, SNX30-DT, PIPOX, AC087752.3, AC008735.2, PHOSPHO1, MYO1B, HDAC4-AS1, AL161938.1, SEM1,
KLHL36, TAF15, PIGW, SMARCAD1, MINDY1, GARRE1, GVQW3, GTPBP3, SSBP3, ITGB4, OR7E14P, MEMO1P4, UBL3, SCRIB, SDHAF4, ARL6IP6, TTC5, GLRX2, LRRC8B, STARD7, SCAP, PSMB9, NDOR1, UBE2M, TMEM35B,
GSK3B-DT, CXCL16, ACAA1, ENSG00000133961, EED, ENSG00000180385, USP11, THAP8, ENSG00000249572, DDX1, ZC2HC1C, C11orf91, CFL2, FHL1P1, MIR300, APLP2, AC009269.5, ZNF585A, ABHD3, ZNF575, PCGF5, SLC35D2, CCNT2, KRI1, WDR48,
MORN5, HSD17B12, DUSP10, LSR, ENSG00000260657, SRBD1, TIMELESS, IKZF5, G6PD, TJP3, SPOUT1, ATP5F1D, HPRT1, GBX2-AS1, HSPE1-MOB4, ANKRD13C, AC004895.1, DIO1, MISO1, SHCBP1, PLXND1, NIM1K, FLJ30679, HHAT, NKD1,
SCAF1, CMC1, BZW1, ENSG00000267385, PTGR2, ENSG00000227540, TOR1A, ENSG00000260233, SLC9B1, PPP4R2, RABGGTB, SKP2, RHBDD1, BCAN-AS2, RILP, ENSG00000186854, RPH3AL, LOC124900339, SLC25A45, SAMM50, LINC01569, EXOSC6, PARD3, HLCS, ENSG00000232104,
NAIF1, EML3, IGF2BP1, PLIN2, ACSL3, MAF1, LINC01143, ENSG00000205794, MMUT, TRIM2, PPID, UBR2, ENSG00000269139, CHPT1, NPIPB2, STAT2, LCLAT1, VAMP8, AC018761.2, PYGB, PDXK, TCTA, C1S, MOGAT1, KLHDC2,
ZNF579, SLC27A5, ENSG00000237494, METTL27, ENSG00000277524, ENSG00000236617, RCAN3, DPY19L4, TPRN, LAMTOR5-AS1, LNC-LBCS, SYN1, EXD2, AC011815.1, POFUT4, SNAP25-AS1, ENSG00000216775, CHPF, MYO7A, APOL2, ACSL6-AS1, ADA, LOC101928053, PSTK, USP12,
KIRREL3, ZNRD2, SURF2, ENSG00000256966, SYNE3-AS1, CYLD, CDC42, OGFR, PKD1P3, AC007780.1, ZNF143-AS1, TNFRSF10B, AC010336.2, POLE, ENSG00000196295, ZNF484, ENSG00000224043, MPRIP, ZCCHC4, PRND, ANKHD1, IFT38, NPAS1, TTLL11, LSM2,
GCHFR, ENSG00000223813, ASPDH, TM2D1, TEX264, ETNK2, ASCC1, EIF3D, RPS19, STAG3L3, PCMTD1, AGAP1-IT1, SLC13A3, DNAJB1, FKTN, RNMT, KLHDC1, RAB32, PIH1D1, VPS33A, PIGO-AS1, PTGES3, RPL36A, TXNRD2, ENSG00000248993,
DYRK2, ENSG00000257800, C19orf47, NDUFA7, UMPS, AL136301.1, KMT5B, AC083900.1, TWNK, YME1L1, SLC15A4, EPS8L3, MEAF6, TMEM14B-DT, AGGF1, PGLS-DT, RBM39, STAT5B, BMPR1A, UBOX5, TRIM4, ZNF296, TVP23B, HOOK2, AC015849.2,
PDXDC1, BAX, MTMR9, PPP1R9A, LCA5, CUL7, HPD, HOMER2, USP7, ENSG00000253720, DNAJC2, FPGS, SPATA7, PRKCQ, CWC15, RRP9, ZNF331, FNBP4, FIGN, S100A1, ICAM4-AS1, SON, ENSG00000236352, EEPD1, CAMK2D,
ENSG00000260584, COPS5, OTUD3, H6PD, ITPKA, UBE3A, TOPORS, TACC3, AL034548.1, GH1, CCDC24, GNAI2, CPNE2, SKIDA1, AC098934.4, SNX30, MIR4512, LINC01703, KLHDC3, LRCH1, SETD1B, UPP2, FAM81A, MED9, CFAP36,
MASTL, NPPC, ENSG00000229582, MSX1, IFI35, SLC43A2, DDAH2, SS18L1, ABCC6, TATDN3, RANBP10, ZNF709, VMP1, MKKS, RMRP, ZSWIM7, NBPF12, SNRPN, ENSG00000228323, UBR5, CDC20, DDAH1, P2RX6, SLC5A11, TSPOAP1,
NXPH3, CREBRF, TMEM170B, ACBD5, IFT70A, DROSHA, KCNH1, STK38, SAP30BP, ST3GAL5, ELAVL1, ENSG00000274922, CUEDC2, LIMK2, SLC12A5, ZC3H14, LINC00921, AC134772.1, AC026202.3, PIK3R1, LINC02981, PLCXD1, RNF115, CALM3, AL161668.1,
TMEM123-DT, PRKCSH, RALA, ENSG00000260156, SENP3, NRM, CCDC124, ZNF496, ZC3H8, SMIM30, PICART1, INVS, IDUA, AC106874.1, LINC01291, DEAF1, CLASP1, RAD54B, FHAD1, AL365356.4, IGFALS, CYP8B1, ATP6V1H, ENTR1, NAGA,
ABRAXAS1, TCOF1, H2AX, TYW3, MPPE1, SANBR, PDS5B, CHID1, ENSG00000231170, HSDL2, INAVA, STXBP1, PDPR, MED26, ALG13, WDR70, HEXB, ENSG00000254635, HP1BP3, MSANTD2-AS1, AC078802.1, ANXA5, C14orf93, CLDN16, CNTN2,
BDP1, ENSG00000277072, PIGH, A1BG, MIR9-3HG, TYW1, B3GNT3, AGT, NPR1, DNAAF5, SOCS2, NOL10, GGCX, C8orf33, DPY19L3, ELMO2, CTNNBIP1, GGT7, LOC101927344, IKBIP, CEP63, ZNF594-DT, EIF5, SRPRB, CRYBB2P1,
ENSG00000263917, ENSG00000229388, GGA2, IL34, RBFOX2, AC021549.1, LOC124904695, KLB, ROMO1, KDM3A, CIB2, COMMD10, CNOT8, PROSER3, NFKB2, NCSTN, C6orf89, SLC9A5, P3H4, MIR194-2HG, SLC25A16, CCER1, UBR1, IL40, MRPS2,
ENSG00000259132, GCLC, ARSG, FZD9, ZNF8-DT, DIRC3, SLBP, VNN3P, KCNJ4, TM2D2, COQ9, AQR, LINC03146, PRRT3-AS1, VEGFB, NPW, HOXA5, ZNF781, ENSG00000245904, CLEC4OP, SBDSP1, AC025442.1, SNORD43, ZNF443, MIR548AW,
KRR1, SMTN, CORO7, RNU2-2, MRNIP, LINC00479, TINAGL1, F5, PDLIM1, ENSG00000275630, SRGAP2C, NSRP1, SLC39A11, HCFC1R1, PYCR2, MRPS5, DNASE1, GPR158, DNAJB12, CWF19L1, NFIC, KYAT1, MTCP1, USE1, LINC01558,
TXN, HECTD1, MATN3, RNU11, CC2D2B, LOC102724023, ADRA2A, NDUFA13, ZHX1, TRPT1, ENSG00000244619, SPG11, KCNIP2, ANKHD1-EIF4EBP3, FZD5, PLK3, ENSG00000144455, ABCB4, AMT, SNORD34, EMC1-AS1, GSTM4, C2orf15, CD8A
